Organism: Homo sapiens
Source: miEAA, GO Annotations indirect mature

microRNAs (59):
- hsa-miR-1281
- hsa-miR-1304-3p
- hsa-miR-1307-3p
- hsa-miR-134-5p
- hsa-miR-1343-3p
- hsa-miR-155-5p
- hsa-miR-1976
- hsa-miR-203a-3p
- hsa-miR-21-5p
- hsa-miR-222-3p
- hsa-miR-224-3p
- hsa-miR-23a-5p
- hsa-miR-23b-5p
- hsa-miR-296-3p
- hsa-miR-30a-5p
- hsa-miR-3118
- hsa-miR-3129-3p
- hsa-miR-3187-3p
- hsa-miR-3201
- hsa-miR-335-5p
- hsa-miR-34a-5p
- hsa-miR-3613-3p
- hsa-miR-3646
- hsa-miR-375-3p
- hsa-miR-4279
- hsa-miR-4284
- hsa-miR-4485-5p
- hsa-miR-452-5p
- hsa-miR-4529-5p
- hsa-miR-4638-5p
- hsa-miR-4668-5p
- hsa-miR-4676-3p
- hsa-miR-4694-3p
- hsa-miR-4722-3p
- hsa-miR-4772-3p
- hsa-miR-4790-3p
- hsa-miR-4791
- hsa-miR-522-3p
- hsa-miR-548at-5p
- hsa-miR-548az-5p
- hsa-miR-548n
- hsa-miR-548t-5p
- hsa-miR-5571-5p
- hsa-miR-5583-5p
- hsa-miR-5692a
- hsa-miR-615-3p
- hsa-miR-660-3p
- hsa-miR-6727-3p
- hsa-miR-6741-3p
- hsa-miR-6742-3p
- hsa-miR-6747-3p
- hsa-miR-6783-3p
- hsa-miR-6791-3p
- hsa-miR-6829-3p
- hsa-miR-6852-5p
- hsa-miR-6890-3p
- hsa-miR-892c-3p
- hsa-miR-939-3p
- hsa-miR-943

microRNA set: peptidyl-proline dioxygenase activity (GO:0031543)
